FSTL3 (Homo sapiens): relations recorded in curated interaction databases

FSTL3 interacts with ADAM12 (IntAct/HPRD) [PMID 15574124]; ADAM8 (IntAct) [PMID 15574124]; ALAS1 (BioGRID) [PMID 25416956]; FN1 (HPRD) [PMID 16336961]; HNF4A (BIND) [PMID 14988562]; HNRNPH1 (BioGRID) [PMID 26760575]; INHBA (HPRD) [PMID 11459787]; MSTN (BioGRID/HPRD) [PMID 12194980]; SMAD4 (HPRD) [PMID 11571638]; TGOLN2 (BioGRID) [PMID 35696571]; TRIM25 (BioGRID) [PMID 29117863].